Therapeutic Target Database, clinical trial target

Drugs by highest clinical status
Phase 1: mRNA-2752

Function: Cytokine that binds to and signals through the IL1RL2/IL-36R receptor which in turn activates NF-kappa-B and MAPK signaling pathways in target cells. Part of the IL-36 signaling system that is thought to be present in epithelial barriers and to take part in local inflammatory response; similar to the IL-1 system with which it shares the coreceptor IL1RAP. Seems to be involved in skin inflammatory response by acting on keratinocytes, dendritic cells and indirectly on T-cells to drive tissue infiltration, cell maturation and cell proliferation. In cultured keratinocytes induces the expression of macrophage, T-cell, and neutrophil chemokines, such as CCL3, CCL4, CCL5, CCL2, CCL17, CCL22, CL20, CCL5, CCL2, CCL17, CCL22, CXCL8, CCL20 and CXCL1; also stimulates its own expression and that of the prototypic cutaneous proinflammatory parameters TNF-alpha, S100A7/psoriasin and inducible NOS. May play a role in proinflammatory responses during particular neutrophilic airway inflammation: activates mitogen-activated protein kinases and NF-kappa B in primary lung fibroblasts, and stimulates the expression of IL-8 and CXCL3 and Th17 chemokine CCL20 in lung fibroblasts. May be involved in the innate immune response to fungal pathogens, such as Aspergillus fumigatus.
Synonyms: IL-1-related protein 2; IL-1RP2; Interleukin-1 epsilon; IL-1 epsilon; Interleukin-1 family member 9; IL-1F9; Interleukin-1 homolog 1; IL-1H1
Gene: IL36G
Target: Interleukin-36 gamma (IL36G)
